Organism: Homo sapiens
Source: Harmonizome dataset GeneRIF Biological Term Annotations
Set type: biological term
Association: gene-biological term associations from literature-supported statements describing functions of genes
Measurement: association by literature curation

Genes (3):
LETM1, NELFA, NSD2

Set: whsc1
Wolf-Hirschhorn syndrome candidate 1. This gene encodes a protein that contains four domains present in other developmental proteins: a PWWP domain, an HMG box, a SET domain, and a PHD-type zinc finger. It is expressed ubiquitously in early development. Wolf-Hirschhorn syndrome (WHS) is a malformation syndrome associated with a hemizygous deletion of the distal short arm of chromosome 4. This gene maps to the 165 kb WHS critical region and has also been involved in the chromosomal translocation t(4;14)(p16.3;q32.3) in multiple myelomas. Alternative splicing of this gene results in multiple transcript variants encoding different isoforms. Some transcript variants are nonsense-mediated mRNA (NMD) decay candidates, hence not represented as reference sequences. [provided by RefSeq, Jul 2008] (NCBI Entrez Gene Database, 7468)
